Organism: Arabidopsis thaliana
Source: Gene Ontology annotations
Aspect: biological process
Evidence codes: IBA biological aspect of ancestor; IEA electronic annotation

Genes annotated directly (4):
- AT1G33320 (Pyridoxal phosphate (PLP)-dependent transferases superfamily protein): involved in, IEA
- MTO1 (Pyridoxal phosphate (PLP)-dependent transferases superfamily protein): involved in, IEA
- CBL (cystathionine beta-lyase): involved in, IEA; IBA
- MGL (methionine gamma-lyase): involved in, IEA; IBA

GO term: transsulfuration
The interconversion of homocysteine and cysteine via cystathionine. In contrast with enteric bacteria and mammals, Saccharomyces cerevisiae has two transsulfuration pathways employing two separate sets of enzymes.
Identifier: GO:0019346
Synonyms: transsulphuration
Parent terms: is a homocysteine metabolic process; is a proteinogenic amino acid metabolic process
